Set: GOBP_MODULATION_BY_SYMBIONT_OF_ENTRY_INTO_HOST
Species: Mus musculus
Database: MSigDB 2026.2.Mm, GO biological process
Description: modulation by symbiont of entry into host
Exact source: GO:0052372

Members (23):
- Hs3st5 (heparan sulfate (glucosamine) 3-O-sulfotransferase 5)
- Lgals1 (lectin, galactose binding, soluble 1)
- Nectin2 (nectin cell adhesion molecule 2)
- Tmprss2 (transmembrane protease, serine 2)
- Exoc7 (exocyst complex component 7)
- Itgav (integrin alpha V)
- Bsg (basigin)
- Trim25 (tripartite motif-containing 25)
- Acp2 (acid phosphatase 2, lysosomal)
- Trim11 (tripartite motif-containing 11)
- Tmprss4 (transmembrane protease, serine 4)
- Furin (furin, paired basic amino acid cleaving enzyme)
- Ch25h (cholesterol 25-hydroxylase)
- Smpd1 (sphingomyelin phosphodiesterase 1, acid lysosomal)
- P4hb (prolyl 4-hydroxylase, beta polypeptide)
- Cav1 (caveolin 1, caveolae protein)
- Fuca2 (fucosidase, alpha-L- 2, plasma)
- Cd4 (CD4 antigen)
- Trim38 (tripartite motif-containing 38)
- Trim62 (tripartite motif-containing 62)
- Exoc2 (exocyst complex component 2)
- Cd74 (CD74 antigen (invariant polypeptide of major histocompatibility complex, class II antigen-associated))
- Hmgb1 (high mobility group box 1)
